Organism: Homo sapiens
Source: Enrichr library DisGeNET
Set type: genes associated with a disease
Resource: https://www.disgenet.org

Genes (39):
AIRE, BPIFB1, CASR, CBLB, CD1D, CHGA, CLEC7A, CTLA4, CXCL10, CYP1A2, CYP2B6, DLAT, ECE2, EGLN2, FOXP3, GATA3, GNA11, HLA-DRB1, HPT, HT, ICAM1, IFNA1, IFNA13, IL17A, IL17D,
IL17F, IL22, IL7, NLRP5, NUDT10, NUDT11, PFKL, PTH, RIMS2, TBCE, TBX1, TH, TNF, VCAM1

Set: Polyglandular Type I Autoimmune Syndrome
